Organism: Homo sapiens
Source: Enrichr library Elsevier Pathway Collection
Set type: genes taking part in a curated pathway
Resource: http://www.transgene.ru/disease-pathways/

Genes (27):
APC, CREBBP, LEF1, CSNK2A1, CSNK1A1, DVL3, LRP5, AXIN2, AXIN1, DVL1, LRP6, TCF4, CSNK1E, GSK3B, FOXM1, SENP2, BCL9, FRAT1, CTNNB1, WNT5A, SMARCA4, MYC, JUN, FOS, DVL2,
WNT3A, WNT5B

Gene set: WNT Canonical Signaling Activation in Cancer
